PASD1 (Homo sapiens): relations recorded in curated interaction databases

PASD1 interacts with APP (BioGRID) [PMID 21832049]; PSMD14 (BioGRID) [PMID 30745168]; VIRMA (BioGRID) [PMID 29507755].